Disease: peroxisome biogenesis disorder 3B
Species: Drosophila melanogaster
Database: Alliance of Genome Resources disease annotations
Description: A peroxisome biogenesis disorder that has material basis in homozygous or compound heterozygous mutation in the PEX12 gene on chromosome 17.
Identifier: DOID:0081241
Synonyms: PDB3B; Peroxisomal Biogenesis Disorder 3B; PEROXISOME BIOGENESIS DISORDER TYPE 3B
Parent terms: is a autosomal recessive disease; is a peroxisomal biogenesis disorder
Evidence codes: IEA electronic annotation

Associated genes (1):
- Pex12 (Peroxin 12): implicated via orthology, IEA based on PEX12 (Hsa)
